# GOBP_REGULATION_OF_VIRAL_GENOME_REPLICATION

Organism: Mus musculus
Source: MSigDB 2026.2.Mm, GO biological process

regulation of viral genome replication

Members (82):
Adar Adarb1 Aicda Apobec3 Banf1 Bcl2 Bst2 Ccl5 Cnot7 Ddb1 Ddx3x Ddx5 Dicer1 Eif2ak2 Fam111a Fkbp6 Gbp7 Gm11772 Hacd3 Hmga2 Ifi207 Ifih1 Ifitm1 Ifitm2 Ifitm3
Ifitm6 Ifitm7 Ifnb1 Ifnl3 Ilf3 Inpp5k Isg15 Isg20 Larp1 Ltf Mavs Mir24-1 Mir24-2 Mir378a Mir93 N4bp1 Notch1 Nr5a2 Oas1a Oas1c Oas1d Oas1e Oas1f Oas1h Oas2
Oas3 Oasl1 Oasl2 Pde12 Pkn2 Plscr1 Ppia Ppid Ppie Ppih Prox1 Rad23a Rnasel Rsad2 Setdb1 Shfl Slpi Srpk1 Srpk2 Stau1 Tarbp2 Tmem39a Tnf Top2a Top2b
Trim28 Trim38 Trim6 Vapb Zc3hav1 Zfp809 Znfx1

Exact source: GO:0045069
